Organism: Mus musculus
Source: Enrichr
Each entry lists subunits of a protein complex or assembly.

Arnt, Ahr (6S-nuclear aryl hydrocarbon (Ah) receptor ligand-activated complex (mouse))
Hsp90ab1, Aip, Ahr, Gm5511 (9S-cytosolic aryl hydrocarbon (Ah) receptor non-ligand activated complex (mouse))
Abcg1, Abcg5 (Abcg5-Abcg1 complex (mouse))
Abcg5, Abcg2 (Abcg5-Abcg2 complex (mouse))
LOC639986, Abcg5 (Abcg5-Abcg4 complex (mouse))
Abcg8, Abcg5 (Abcg5-Abcg8 complex (mouse))
Abcg8, LOC639986 (Abcg8-Abcg4 complex (mouse))
Meis2, Pdx1, Pbx1 (Acinar cell-specific C complex (mouse))
Smad3, Magi2, Acvr1b, Acvr2a (ActRIIA-ActRIB-Smad3-Arip1 complex (mouse))
Ap3m2, Ap3b1, Ap3s2, Agap1, Ap3m1 (Agap11-AP3 complex (mouse))
Plg, Amot (Angiomotin isoform p80-Angiostatin complex (mouse))
Atg16l1, Atg5, Atg12 (Apg16L-Apg12-Apg5 complex (mouse))
Traf6, LOC675366 (Ask1-Traf6 complex, LPS induced (mouse))
Gsk3b, Dvl1, Axin1 (Axin-Dvl-Gsk complex (mouse))
Frat1, Gsk3b, Dvl1, Axin1 (Axin-Dvl-Gsk-Frat1 complex (mouse))
Map3k4, Axin1 (Axin-Mekk4 complex (mouse))
Apc, Ctnnb1, Axin2 (Axin2-Ctnnb1-Apc complex (mouse))
Npm3, Gm9118 (B23-NPM3 complex (mouse))
Bad, Bcl2l1 (BAD-BCL2xL complex (mouse))
Bax, Bak1, Ern1 (BAX-BAK-IRE1alpha complex (mouse))
Gm9231, Bad, Wasf1, Prkaca, Gck (Bad-Gk-Wave1-Pkaca-Ppp1cc complex (mouse))
Bbc3, Bcl2l1, Trp53 (Bcl-xL-p53-PUMA complex, DNA damage induced (mouse))
Phc1, Cbx2, Pcgf2, Bmi1 (Bmi1-Mel18-Mph1-M33 polycomb repressor complex (mouse))
Sntb1, Dtna, Dtnb, Sntg1, Sntg2, Dmd, Snta1, LOC100047790 (Brain-derived dystrobrevin-syntrophin complex (mouse))
Cct4, Cct3, Cct6a, Cct2, Tcp1, Cct8, Cct7, Cct5 (CCT complex (chaperonin containing TCP1 complex) (mouse))
Cdh23, Ush1c (CDH23-harmonin transmembrane complex (mouse))
Khdrbs1, Csk (CSK-GAP-A.p62 complex (mouse))
Cxadr, Jam3 (Car-Jam3 complex (mouse))
Cxadr, Lnx2 (Car-Lnx2 complex (mouse))
Dlg1, Cask (Cask-Dlg1 complex (mouse))
Ralbp1, Casp2, Traf2 (Caspase-2-TRAF2-RIP1 complex (mouse))
Cav3, Prkar2b, Cacna1c, Gnas, Ppp2r1a, Adrb2, Adcy8 (Caveolar macromolecular signaling complex (mouse))
Axin1, Dixdc1 (Ccd1-Axin complex (mouse))
Dvl2, Dixdc1, Rac1 (Ccd1-Dvl2-Rac complex (mouse))
Map3k4, Dixdc1 (Ccd1-Mekk4 complex (mouse))
Cd247 (Cd247 homodimer complex (mouse))
Cd2ap, Fyn (Cd2ap-Fyn complex (mouse))
Cd2ap, Synpo (Cd2ap-Synpo complex (mouse))
Cd3g, Cd247, Cd3e, Cd3d (Cd3d-Cd3g-Cd3e-Cd247 complex (mouse))
Cd3e (Cd3e homodimer complex (mouse))

Collection: CORUM
